Organism: Homo sapiens
Source: miEAA, miRPathDB WikiPathways mature

microRNAs (34):
hsa-miR-1268b, hsa-miR-550a-3p, hsa-miR-4328, hsa-miR-200c-3p, hsa-miR-494-3p, hsa-miR-585-3p, hsa-miR-4704-3p, hsa-miR-34c-5p, hsa-miR-1231, hsa-miR-448, hsa-miR-4689, hsa-miR-28-5p, hsa-miR-142-5p, hsa-miR-15b-5p, hsa-miR-449a, hsa-miR-224-5p, hsa-miR-6085, hsa-miR-483-5p, hsa-miR-1268a, hsa-miR-499b-3p, hsa-miR-200b-3p, hsa-miR-497-5p, hsa-miR-5590-3p, hsa-miR-483-3p, hsa-miR-181a-5p,
hsa-miR-143-3p, hsa-miR-195-5p, hsa-miR-4675, hsa-miR-499a-3p, hsa-miR-543, hsa-miR-6813-5p, hsa-miR-4741, hsa-miR-4468, hsa-miR-9-3p

microRNA set: Serotonin Receptor 2 and ELK-SRF/GATA4 signaling
